GO term: retrotrapezoid nucleus neuron differentiation
Species: Homo sapiens
Database: Gene Ontology annotations
Description: The process in which a relatively unspecialized cell acquires specialized features of a neuron whose cell body resides in the retrotrapezoid nucleus.
Identifier: GO:0061452
Parent terms: is a central nervous system neuron differentiation; part of retrotrapezoid nucleus development
Aspect: biological process
Evidence codes: IEA electronic annotation; ISS sequence or structural similarity

Genes annotated directly (1):
- PHOX2B (paired like homeobox 2B): involved in, ISS; IEA
